positive regulation of TORC1 signaling
Schizosaccharomyces pombe, Gene Ontology annotations

Any process that activates or increases the frequency, rate or extent of TORC1 signaling.

Identifier: GO:1904263
Synonyms: positive regulation of TORC1 signal transduction; up regulation of TORC1 signal transduction; up regulation of TORC1 signaling; up-regulation of TORC1 signal transduction; up-regulation of TORC1 signaling; upregulation of TORC1 signal transduction
Parent terms: is a positive regulation of TOR signaling; is a regulation of TORC1 signaling
Regulates: positively regulates TORC1 signaling
Aspect: biological process
Evidence codes: EXP inferred from experiment; IBA biological aspect of ancestor; IDA direct assay; IGI genetic interaction; IMP mutant phenotype; NAS non-traceable author statement

Genes annotated directly (13):
- bhd1 (folliculin bhd1): involved in, EXP (happens during cellular response to amino acid stimulus) PMID:34805795; IBA
- fnp1 (folliculin complex subunit fnp1): involved in, EXP (happens during cellular response to amino acid stimulus) PMID:34805795
- gtr1 (Gtr1/RagA G protein Gtr1): involved in, EXP PMID:22344254; IMP PMID:29199950; NAS PMID:29199950; IBA
- gtr2 (RagC/D GTPase Gtr2): involved in, EXP PMID:22344254; NAS PMID:29199950; IBA
- lam2 (guanyl-nucleotide exchange factor Lam2): involved in, IBA
- pib2 (zf-FYVE type zinc finger protein and glutamine sensor Pib2): involved in, IDA PMID:39010328
- rhb1 (Rheb GTPase Rhb1): involved in, IMP PMID:16262791; IGI with tor2 PMID:17121544; IBA
- sea2 (SEACAT complex subunit Sea2): involved in, NAS PMID:33534698; IBA
- sea3 (SEA complex subunit Sea3): involved in, NAS PMID:33534698; IBA
- sea4 (GATOR2-SEACAT complex ubiquitin-protein ligase E3 subunit Sea4): involved in, NAS PMID:33534698; IBA
- sec13 (GATOR2-SEACAT complex/COPII-coated vesicle component/nuclear pore outer ring WD repeat protein Sec13): involved in, NAS PMID:33534698
- seh1 (GATOR2-SEACAT complex WD repeat subunit Seh1): involved in, NAS PMID:33534698; IBA
- vam6 (guanyl-nucleotide exchange factor Vam6): involved in, EXP PMID:22344254

Complexes and other annotated entities (2):
- GATOR2 complex: involved in, NAS PMID:33534698
- RAG guanosine triphosphatase complex: involved in, NAS PMID:29199950
